Organism: Rattus norvegicus
Source: Rat Genome Database disease ontology annotations
Evidence codes: ISO sequence orthology

Genes annotated directly (2):
- Chrna1 (cholinergic receptor nicotinic alpha 1 subunit): ISO from OMIM; ISO from ClinVar PMID:14719537
- Cast (calpastatin): ISO PMID:17853947

Disease: congenital myasthenic syndrome 1A
A congenital myasthenic syndrome characterized by predominantly autosomal dominant inheritance of defects in postsynaptic neuromuscular junctions and early-onset progressive muscle weakness that has material basis in mutation in the CHRNA1 gene on chromosome 2q.
Identifier: DOID:0110663
Synonyms: CMS1A; congenital myasthenic syndrome 1A, slow-channel; congenital myasthenic syndrome, postsynaptic slow-channel
Parent terms: is a autosomal dominant disease; is a congenital myasthenic syndrome
